Transcription factor: ZFP41 (ZFP41 zinc finger protein)
Species: Homo sapiens
Database: ChEA3 tissue library, hematopoietic
Content: genes co-expressed with the factor in samples of this tissue

Co-expressed genes (300):
RP3-431P23.2, RP11-212J19.1, TCP11X3P, FGFR1OP2P1, RP11-313C15.2, RP3-481F12.1, MAGEE2, FAM166AP1, ABTB2, RP11-467J12.3, RP1-263J7.2, OSBPL7, CTD-3187F8.15, OOSP1P2, UCMA, UCP3, SBF1P1, GGT8P, CTD-2028E8.1, RP11-696F10.1, KRT18P4, GPR153, RP11-508N12.3, RP11-440L16.1, IPO7P2,
RPL17P35, SPSB3, TUBB8P6, RP11-497H16.7, STX1B, KCNK9, RP11-46H11.2, KCNJ12, MTND4P19, RP11-3J11.1, OR10J8P, AC009950.1, MRPS16P2, JARID2, RPS3AP3, RP11-216F5.1, TMPRSS11GP, NLRP13, AC106901.1, OR2T34, LUC7L2, ZNF41, BYSL, DND1, ACTL7B,
FAM177A1P1, GCSHP1, CHFR, RP11-496B10.1, TIAM1, RP11-457D20.2, MSMO1, SPO11, TDRD9, ZC3H12B, LAX1, OR7A5, A2ML1, LL0XNC01-220B11.1, IGFL4, DMBX1, OR9A3P, FRG2HP, SUZ12P1, RP11-421K23.1, PGM5P2, JAKMIP3, SPPL2A, RAB11AP1, RP11-348H3.4,
GCLM, PPARGC1B, PARP3, TMEM74, PKNOX1, RPL6P21, SNRPD2P2, CFL1P3, CTNNA2, CTD-2022H16.1, GEMIN7, HSPA12A, TTBK1, CHGB, LDHC, PABPC1P6, SPATA31G1, CBFB, SH3BP1, ROR2, PDX1, ALLC, OR52Y1P, BTBD10, RP11-681L4.2,
NKAP, ADGRF5P2, SIPA1L3, SMARCE1P3, PRRG4, KNOP1P5, RP11-219I21.1, RBBP4P4, ZNF425, NPB, DNAJC22, USP40, RP11-740N7.4, CYP2G1P, MKRN9P, IMPG1, AC006461.2, PKN2, SPATA31D1, CDK7P1, L2HGDH, THOC3, SPEN, RP11-478C6.2, FEZ1,
RRBP1, RP11-624L12.1, PPIAP16, GAPDHP20, RPL5P27, ZNF540, CCDC170, SEMA4D, HID1, BCL7C, USHBP1, ZFTRAF1, HMGCLL1, RPSA2, OPN4, ARHGAP8, ZNF177, DCP1A, NACA, RP11-240B13.2, C5AR2, SMARCE1, TRIM48, STOML2, FOXK1,
RENBP, BAX, RRP8, FAM161B, CACFD1, KLHL30, RP11-302K17.3, ADAM12, ATL3, GLCE, B3GALNT2, KDM2A, FBXO44, OFD1P12Y, XKR9, CTD-2182N23.1, RP11-295P9.13, RP1L1, BEND6, FAXC, VMAC, MTHFD2P6, RP11-327P2.7, DRC8, INSYN1,
TYW5, NPY4R, OAS2, SPINK9, AC011380.8, AC007560.1, ACVRL1, KCNN1, ATXN3, ANKRD34C, AC006335.11, HAUS3, SGO2, SEPTIN2P1, TTC1, FAM74A3, AFF1, YARS2, SWI5, LILRB5, SDF2L1, KRTAP26-1, MRPS9, LENG9, ABCA2,
RPUSD4, HLA-DQB2, SAV1, RP11-302M6.4, DMRTC2, CTD-3074O7.11, PSME1, PTX4, WTAPP1, FBXO25, SLC35A5, PLA2G2D, PDPK2P, LRRC10, ART3, OLR1, SENP6, RP11-551L14.4, WDR12, KHDC1, APLF, RP11-578C11.2, ZBTB42, SH3KBP1, TERB1,
CPXM2, ZFX, OR5BN2P, NPY4R2, TASOR2, RALGPS1, NPIPB4, RSPRY1, ZNF215, NXN, FLJ42102, TIMELESS, DIRAS2, PRSS23, VN1R90P, FCRL3, BTBD10P1, DNAI4, WHR1B, CYP2C9, GTF2IRD1, VHL, CEP85L, CSPG4P10, LRAT,
ZSWIM1, ERBB3, CTBP1, TM4SF18, ANKRD36BP2, ZNF554, SHISA9, RPS7P11, NDST3, RIN1, ELOC, POLRMT, C2orf69P4, SACK1G, CC2D2B, CDK18, RP11-463H24.1, VARS2, CASQ2, PCDHGA5, QPRT, RPS2P24, SLC9A4, PSMA6P4, NUS1P3,
LAP3, KREMEN1, AC093716.1, STK3, SLC9A6, RP11-124D2.7, SCN3A, CTB-50L17.14, UBFD1, TNFRSF9, ANKRD26P3, TTLL4, DLG1, RNF222, PKD1L1, MAPRE1P1, SNIP1, NAGPA, EIF4G3, TIMM9, TEX13C, RPL5P34, GABRR1, SNTB2, RP11-304C12.4
